Set: Scheuermann disease
Species: Homo sapiens
Database: Enrichr library Rare Diseases AutoRIF Gene Lists
Set type: genes associated with a disease
Resource: https://amp.pharm.mssm.edu/geneshot/

Genes (92):
- ABCB1 (ATP binding cassette subfamily B member 1)
- AFM (afamin)
- AFP (alpha fetoprotein)
- ANG (angiogenin)
- APP (amyloid beta precursor protein)
- ARC (activity regulated cytoskeleton associated protein)
- ATM (ATM serine/threonine kinase)
- BAD (BCL2 associated agonist of cell death)
- BROX (BRO1 domain and CAAX motif containing)
- C2 (complement C2)
- C3 (complement C3)
- C5 (complement C5)
- C6 (complement C6)
- C7 (complement C7)
- CA2 (carbonic anhydrase 2)
- CASP3 (caspase 3)
- CAST (calpastatin)
- CCL2 (C-C motif chemokine ligand 2)
- CCN6 (cellular communication network factor 6)
- CCR7 (C-C motif chemokine receptor 7)
- CD14 (CD14 molecule)
- CD19 (CD19 molecule)
- CD4 (CD4 molecule)
- CD40 (CD40 molecule)
- CFTR (CF transmembrane conductance regulator)
- COL1A1 (collagen type I alpha 1 chain)
- COL1A2 (collagen type I alpha 2 chain)
- COL2A1 (collagen type II alpha 1 chain)
- COL9A3 (collagen type IX alpha 3 chain)
- CRP (C-reactive protein)
- CTSA (cathepsin A)
- CUL4B (cullin 4B)
- CUL5 (cullin 5)
- CXCL10 (C-X-C motif chemokine ligand 10)
- CXCL9 (C-X-C motif chemokine ligand 9)
- CXCR3 (C-X-C motif chemokine receptor 3)
- CYP2D6 (cytochrome P450 family 2 subfamily D member 6 (gene/pseudogene))
- CYP3A5 (cytochrome P450 family 3 subfamily A member 5)
- DMD (dystrophin)
- DR1 (down-regulator of transcription 1)
- FAU (FAU ubiquitin like and ribosomal protein S30 fusion)
- FOS (Fos proto-oncogene, AP-1 transcription factor subunit)
- GAL (galanin and GMAP prepropeptide)
- GCG (glucagon)
- HBA1 (hemoglobin subunit alpha 1)
- HCLS1 (hematopoietic cell-specific Lyn substrate 1)
- HLA-A (major histocompatibility complex, class I, A)
- HLA-B (major histocompatibility complex, class I, B)
- HLA-C (major histocompatibility complex, class I, C)
- HLA-DPB1 (major histocompatibility complex, class II, DP beta 1)
- HLA-DQB1 (major histocompatibility complex, class II, DQ beta 1)
- HLA-DRB1 (major histocompatibility complex, class II, DR beta 1)
- HLA-DRB3 (major histocompatibility complex, class II, DR beta 3)
- HP (haptoglobin)
- HTN1 (histatin 1)
- IHH (Indian hedgehog signaling molecule)
- KL (klotho)
- KY (kyphoscoliosis peptidase)
- LAT (linker for activation of T cells)
- LBP (lipopolysaccharide binding protein)
- LYN (LYN proto-oncogene, Src family tyrosine kinase)
- MAG (myelin associated glycoprotein)
- MAL (mal, T cell differentiation protein (MAL blood group))
- MALL (mal, T cell differentiation protein like)
- MCC (MCC regulator of Wnt signaling pathway)
- MPG (N-methylpurine DNA glycosylase)
- MSC (musculin)
- MTNR1B (melatonin receptor 1B)
- MYC (MYC proto-oncogene, bHLH transcription factor)
- NAMPT (nicotinamide phosphoribosyltransferase)
- NODAL (nodal growth differentiation factor)
- NPAT (nuclear protein, coactivator of histone transcription)
- NSF (N-ethylmaleimide sensitive factor, vesicle fusing ATPase)
- OAT (ornithine aminotransferase)
- PABPN1 (poly(A) binding protein nuclear 1)
- PAX1 (paired box 1)
- PPP2R1B (protein phosphatase 2 scaffold subunit Abeta)
- PSENEN (presenilin enhancer, gamma-secretase subunit)
- RAN (RAN, member RAS oncogene family)
- REN (renin)
- RER1 (retention in endoplasmic reticulum sorting receptor 1)
- SCD (stearoyl-CoA desaturase)
- SELL (selectin L)
- SKI (SKI proto-oncogene)
- SOX9 (SRY-box transcription factor 9)
- SRC (SRC proto-oncogene, non-receptor tyrosine kinase)
- SYK (spleen associated tyrosine kinase)
- TAL1 (TAL bHLH transcription factor 1, erythroid differentiation factor)
- TLE5 (TLE family member 5, transcriptional modulator)
- TNF (tumor necrosis factor)
- TTL (tubulin tyrosine ligase)
- ZAP70 (zeta chain of T cell receptor associated protein kinase 70)
